RNA methylation (GO:0001510)
Caenorhabditis elegans, WormEnrichr library GO Biological Process 2018

Set type: genes annotated to a Gene Ontology biological process

Genes (25):
C04H5.1 C06E1.9 C23G10.7 C53A5.17 cmtr-1 E02H1.1 F40F9.10 F45G2.9 F46B6.4 fib-1 H06I04.3 henn-1 metl-1 mtcu-1 mtcu-2 nsun-1 nsun-2 nsun-4 nsun-5 R74.7 tfbm-1 tgs-1 thum-3 trm-61A Y49A3A.3
